Transcription factor: SIX1 (SIX homeobox 1)
Species: Homo sapiens
Database: TFLink, small-scale evidence

Targets (3):
- CDH1 (cadherin 1): inferred by curator [TRRUST]; PMID 29087512, 22286765
- FZR1 (fizzy and cell division cycle 20 related 1): inferred by curator [TRRUST]; PMID 29087512, 22286765
- VEGFC (vascular endothelial growth factor C): inferred by curator [TRRUST]; PMID 22466647, 29087512
